GO term: 2-oxoglutarate metabolic process
Species: Bos taurus
Database: Gene Ontology annotations
Description: The chemical reactions and pathways involving oxoglutarate, the dianion of 2-oxoglutaric acid. It is a key constituent of the TCA cycle and a key intermediate in amino-acid metabolism.
Identifier: GO:0006103
Synonyms: 2-ketoglutarate metabolic process; 2-ketoglutarate metabolism; 2-oxoglutarate metabolism; alpha-ketoglutarate metabolic process; alpha-ketoglutarate metabolism; alpha-oxoglutarate metabolic process
Parent terms: is a dicarboxylic acid metabolic process
Child terms with annotated genes: 2-oxoglutarate decarboxylation to succinyl-CoA (2)
Aspect: biological process
Evidence codes: IBA biological aspect of ancestor; IDA direct assay; IEA electronic annotation; ISO sequence orthology; ISS sequence or structural similarity

Genes annotated directly (7):
- OGDH (oxoglutarate dehydrogenase): involved in, ISS; IEA
- IDH2 (isocitrate dehydrogenase (NADP(+)) 2): involved in, ISS
- IDH1 (isocitrate dehydrogenase (NADP(+)) 1): involved in, IEA; ISS
- DLD (dihydrolipoamide dehydrogenase): involved in, IBA
- DLST (dihydrolipoamide S-succinyltransferase): involved in, ISS
- KGD4 (alpha-ketoglutarate dehydrogenase subunit 4): involved in, IDA PMID:36854377; IEA; ISO; IBA
- GOT2 (glutamic-oxaloacetic transaminase 2): involved in, ISS
